Gene set: Carotid Artery Disease
Species: Homo sapiens
Database: Enrichr library GeDiPNet 2023
Set type: genes associated with a disease
Resource: http://gedipnet.bicnirrh.res.in/

Genes (12):
- PLAU (plasminogen activator, urokinase)
- TP53 (tumor protein p53)
- HMOX1 (heme oxygenase 1)
- APOE (apolipoprotein E)
- FASLG (Fas ligand)
- PODXL (podocalyxin like)
- CCL2 (C-C motif chemokine ligand 2)
- MRAS (muscle RAS oncogene homolog)
- CD163 (CD163 molecule)
- LDLR (low density lipoprotein receptor)
- AGT (angiotensinogen)
- GSTP1 (glutathione S-transferase pi 1)
